# Subsynaptic reticulum

Organism: Homo sapiens
Source: Enrichr library Jensen COMPARTMENTS
Set type: proteins located in a subcellular compartment
Resource: http://compartments.jensenlab.org/

Genes (45):
- AGRN (agrin)
- AMPH (amphiphysin)
- CALCA (calcitonin related polypeptide alpha)
- CD2AP (CD2 associated protein)
- CD7 (CD7 molecule)
- CEACAM5 (CEA cell adhesion molecule 5)
- CIMAP2 (ciliary microtubule associated protein 2)
- CXCL1 (C-X-C motif chemokine ligand 1)
- CXCL16 (C-X-C motif chemokine ligand 16)
- CXCR6 (C-X-C motif chemokine receptor 6)
- DLG2 (discs large MAGUK scaffold protein 2)
- DPAGT1 (dolichyl-phosphate N-acetylglucosaminephosphotransferase 1)
- EGF (epidermal growth factor)
- EGFR (epidermal growth factor receptor)
- ESR1 (estrogen receptor 1)
- EXOC2 (exocyst complex component 2)
- FUT3 (fucosyltransferase 3 (Lewis blood group))
- GPI (glucose-6-phosphate isomerase)
- HSPG2 (heparan sulfate proteoglycan 2)
- IGF1R (insulin like growth factor 1 receptor)
- IPO13 (importin 13)
- KLK1 (kallikrein 1)
- KLK4 (kallikrein related peptidase 4)
- KLKB1 (kallikrein B1)
- LRBA (LPS responsive beige-like anchor protein)
- MPST (mercaptopyruvate sulfurtransferase)
- NLGN2 (neuroligin 2)
- NPS (neuropeptide S)
- OLR1 (oxidized low density lipoprotein receptor 1)
- PGR (progesterone receptor)
- PPAN (peter pan homolog)
- PRSS12 (serine protease 12)
- RALA (RAS like proto-oncogene A)
- RHEB (Ras homolog, mTORC1 binding)
- S100A8 (S100 calcium binding protein A8)
- SMS (spermine synthase)
- SNED1 (sushi, nidogen and EGF like domains 1)
- SRR (serine racemase)
- SSR1 (signal sequence receptor subunit 1)
- SSR2 (signal sequence receptor subunit 2)
- SSR3 (signal sequence receptor subunit 3)
- SST (somatostatin)
- SSX2B (SSX family member 2B)
- STOM (stomatin)
- VIP (vasoactive intestinal peptide)
